Organism: Homo sapiens
Source: MSigDB 2026.2.Hs, GO biological process

Members (15):
ADHFE1 D2HGDH DLD DLST GOT1 GOT2 GPT2 IDH1 IDH2 KGD4 L2HGDH OGDH OGDHL PHYH TAT

Gene list: GOBP_2_OXOGLUTARATE_METABOLIC_PROCESS
2-oxoglutarate metabolic process
Exact source: GO:0006103
